# PMC3427792 F1

Organism: Homo sapiens
Source: Enrichr library PFOCR Pathways 2023
Set type: genes read from a pathway figure of a published paper
Resource: https://pfocr.wikipathways.org/

Genes (9):
AKT1 AKT2 AKT3 IGF1 PDK1 RHEB SESN3 TSC1 TSC2

Study: PMC3427792
